Organism: Mus musculus
Source: Gene Ontology annotations
Aspect: biological process
Evidence codes: IDA direct assay; IEA electronic annotation; IMP mutant phenotype; ISO sequence orthology

Genes annotated directly (4):
- Slc25a31 (solute carrier family 25 (mitochondrial carrier; adenine nucleotide translocator), member 31): involved in, IEA
- Slc25a4 (solute carrier family 25 (mitochondrial carrier, adenine nucleotide translocator), member 4): involved in, IDA PMID:31341297; IMP PMID:31618756; IEA; ISO
- Slc25a41 (solute carrier family 25, member 41): involved in, IMP PMID:18928449
- Slc25a5 (solute carrier family 25 (mitochondrial carrier, adenine nucleotide translocator), member 5): involved in, IDA PMID:31341297; IMP PMID:31618756; IEA

GO term: mitochondrial ADP transmembrane transport
The process in which ADP is transported across a mitochondrial membrane, into or out of the mitochondrion.
Identifier: GO:0140021
Parent terms: is a ADP transport; is a purine-containing compound transmembrane transport; is a nucleotide transmembrane transport
